MFSD8
Homo sapiens, Enrichr library BioPlex 2017

Set type: proteins that physically interact with the named protein or belong to its complex
Resource: http://bioplex.hms.harvard.edu/

Genes (22):
ADGRE5 ADGRG5 ASGR2 C3AR1 CYB5R1 DNAJC19 EBP EPHX1 FPR2 GPR21 HLA-DQA1 IPPK LPAR1 P2RY12 PTGIR PTPRN SLC22A16 SLC22A9 TNFSF8 TPRA1 YIPF3 ZACN
